TG(18:3(9Z,12Z,15Z)/20:1(11Z)/22:6(4Z,7Z,10Z,13Z,16Z,19Z))
Homo sapiens, Harmonizome dataset HMDB Metabolites of Enzymes

Link: http://www.hmdb.ca/metabolites/HMDB55230
Set type: metabolite
Association: protein-metabolite associations by manual literature curation
Measurement: association by literature curation

Genes (34):
- PNLIPRP2 (pancreatic lipase related protein 2 (gene/pseudogene))
- DGAT2 (diacylglycerol O-acyltransferase 2)
- APOB (apolipoprotein B)
- PNPLA4 (patatin like domain 4, phospholipase and triacylglycerol lipase)
- PNPLA3 (patatin like domain 3, 1-acylglycerol-3-phosphate O-acyltransferase)
- CPT1B (carnitine palmitoyltransferase 1B)
- MTTP (microsomal triglyceride transfer protein)
- PLB1 (phospholipase B1)
- PNLIPRP1 (pancreatic lipase related protein 1)
- CPT1A (carnitine palmitoyltransferase 1A)
- APOA1 (apolipoprotein A1)
- LIPC (lipase C, hepatic type)
- LPL (lipoprotein lipase)
- MOGAT1 (monoacylglycerol O-acyltransferase 1)
- CD36 (CD36 molecule (CD36 blood group))
- CEL (carboxyl ester lipase)
- APOE (apolipoprotein E)
- MGLL (monoglyceride lipase)
- APOA5 (apolipoprotein A5)
- PNLIP (pancreatic lipase)
- LIPE (lipase E, hormone sensitive type)
- CETP (cholesteryl ester transfer protein)
- LIPA (lipase A, lysosomal acid type)
- P4HB (prolyl 4-hydroxylase subunit beta)
- LIPG (lipase G, endothelial type)
- MOGAT3 (monoacylglycerol O-acyltransferase 3)
- APOC3 (apolipoprotein C3)
- SLC27A1 (solute carrier family 27 member 1)
- DGAT1 (diacylglycerol O-acyltransferase 1)
- LIPF (lipase F, gastric type)
- CPT2 (carnitine palmitoyltransferase 2)
- CES1 (carboxylesterase 1)
- MOGAT2 (monoacylglycerol O-acyltransferase 2)
- APOA4 (apolipoprotein A4)
